# Myocd (myocardin)

Organism: Mus musculus
Source: RegNetwork

Targets (30):
- Agt (angiotensinogen)
- Asb12 (ankyrin repeat and SOCS box-containing 12)
- Edn1 (endothelin 1)
- Ep300 (E1A binding protein p300)
- Foxo4 (forkhead box O4)
- Gata6 (GATA binding protein 6)
- H2ac18 (H2A clustered histone 18)
- H2bc21 (H2B clustered histone 21)
- H3 (histocompatibility 3)
- H4c14 (H4 clustered histone 14)
- Hdac4 (histone deacetylase 4)
- Hdac5 (histone deacetylase 5)
- Hif1an (hypoxia-inducible factor 1, alpha subunit inhibitor)
- Klf4 (Kruppel-like transcription factor 4 (gut))
- Lmod1 (leiomodin 1 (smooth muscle))
- Mapk14 (mitogen-activated protein kinase 14)
- Mylk (myosin, light polypeptide kinase)
- Myod1 (myogenic differentiation 1)
- Myog (myogenin)
- Nkx2-5 (NK2 homeobox 5)
- Nppa (natriuretic peptide type A)
- Ppp1r14a (protein phosphatase 1, regulatory inhibitor subunit 14A)
- Smad4 (SMAD family member 4)
- Smarca4 (SWI/SNF related, matrix associated, actin dependent regulator of chromatin, subfamily a, member 4)
- Srf (serum response factor)
- Tagln (transgelin)
- Ubr5 (ubiquitin protein ligase E3 component n-recognin 5)
- Zbtb48 (zinc finger and BTB domain containing 48)
- Zfp354a (zinc finger protein 354A)
- Zfp467 (zinc finger protein 467)
